Organism: Homo sapiens
Source: Harmonizome dataset Pathway Commons Protein-Protein Interactions
Set type: interacting protein
Association: protein-protein associations from low-throughput or high-throughput protein-protein interaction data
Measurement: association by data aggregation

Genes (723):
AAR2, AARS1, ABCE1, ABL1, ACAT1, ACO2, ACP1, ACSM3, ACTC1, ACTN4, ACTR1A, ACTR2, ACTR3, ADAMTSL4, AFDN, AIMP2, AK2, AKR7A2, ALDH18A1, ALDOA, ALYREF, ANAPC10, ANKHD1, ANKRD17, ANP32B,
ANXA1, ANXA2, AP2A1, AP2M1, AP2S1, AP3B1, APOE, APRT, AQR, ARCN1, ARF5, ARL1, ARL2, ARL8B, ARPC3, ASF1A, ASH2L, ATAD3A, ATP5F1A, ATP5F1B, ATP5F1C, ATP5ME, ATXN2L, BACH1, BCAS2,
BCL7C, BET1, BLVRB, BMI1, BOLA2, BUB3, BYSL, C1orf35, C9orf78, CACYBP, CAD, CAMSAP3, CAPN1, CAPNS1, CAPRIN1, CAPZA1, CAPZB, CBL, CBX3, CCAR1, CCDC12, CCDC59, CCT2, CCT3, CCT4,
CCT5, CCT6A, CCT7, CCT8, CD2AP, CD2BP2, CDC23, CDC40, CDC42, CDC5L, CDK1, CDK2, CELF2, CEP55, CFL1, CHAF1A, CHCHD3, CHD4, CHMP2A, CHMP4B, CIRBP, CLASP1, CLIC1, CLTA, CLTC,
CNBP, CNOT1, CNOT12, COA5, COASY, COL1A1, COPA, CORO1C, COX5B, CPSF6, CPSF7, CRKL, CRNKL1, CSE1L, CSNK1A1, CSNK2B, CTPS1, CTSD, CTSH, CUL2, CWC15, CYCS, DARS1, DAZAP1, DBN1,
DDOST, DDX1, DDX17, DDX18, DDX21, DDX23, DDX39B, DDX3X, DDX42, DDX5, DDX6, DECR1, DES, DHX15, DHX16, DHX30, DHX35, DHX38, DIAPH1, DNAJA2, DNAJC7, DNAJC9, DNM2, DNMT1, DRG1,
DYNC1H1, DYNLL2, EAPP, EBNA1BP2, ECD, EDC4, EEF1B2, EEF1D, EEF2, EFTUD2, EIF2S1, EIF3A, EIF3C, EIF3D, EIF3E, EIF3I, EIF3K, EIF3L, EIF4A3, EIF4E, EIF4G1, EIF4G2, EIF4H, ELAVL1, EMD,
EPN1, EPRS1, EPS15, EPS15L1, ERLIN1, ESD, ESS2, ESYT1, ETF1, FARSB, FASN, FBL, FERMT3, FIP1L1, FIS1, FKBP4, FLNA, FLNB, FLNC, FLOT1, FLYWCH1, FN1, FSCN1, FUBP1, FUBP3,
FUS, G3BP1, GADD45G, GALK1, GANAB, GAPDH, GART, GATAD2A, GCN1, GFAP, GIPC1, GLRX3, GMPS, GNAI3, GNB1L, GNL3L, GOLGA7, GP1BB, GRB2, GSTK1, GSTP1, GTF2B, GTSE1, H1-10, H1-3,
H1-4, H2BC13, H3-4, H4C6, HADHA, HBA2, HBE1, HBG1, HBG2, HBZ, HEATR1, HEY1, HIKESHI, HIP1, HIP1R, HK2, HMGA1, HMGB1, HMGB2, HMMR, HNF4A, HNRNPA0, HNRNPA1, HNRNPA2B1, HNRNPA3,
HNRNPAB, HNRNPC, HNRNPD, HNRNPDL, HNRNPH1, HNRNPH3, HNRNPK, HNRNPL, HNRNPM, HNRNPR, HNRNPU, HNRNPUL1, HOMER1, HOMER3, HOXA9, HOXB9, HOXC8, HOXC9, HP1BP3, HSD17B10, HSP90AA1, HSP90AB1, HSPA1B, HSPA5, HSPA8,
HSPA9, HSPB1, HSPD1, HSPE1, IARS1, IER3IP1, IGF2BP1, IGF2BP2, IGF2R, IGHG1, ILF2, IMMT, INPPL1, IPO5, IPO7, IST1, ISY1, ITGA4, ITGA5, ITSN2, KHSRP, KIDINS220, KIF2C, KLF16, KPNA2,
KPNB1, KRT16, KRT19, KRT2, KRT6A, KRT8, KRT9, LARP1, LARS1, LDHA, LDHB, LENG1, LGALS1, LMNA, LMNB1, LONP1, LRPPRC, LRRC59, LSM14A, LSM2, LSM3, LSM4, LYPLA1, LYPLA2, MACF1,
MACROD1, MACROH2A1, MAP4, MAP7D2, MAPK1, MAPRE1, MARCKS, MARK2, MARS1, MATR3, MAZ, MBNL1, MCM2, MCM4, MCM5, MCM7, MDN1, MED30, MED8, MEMO1, MIF, MKI67, MRPL19, MRPL43, MRPS23,
MRTO4, MSANTD4, MSX1, MTHFD1, MTREX, MYBBP1A, MYH10, MYH9, MYL12A, MYL6, MYO18A, MZT2B, NAA15, NAA38, NACA, NAPA, NCDN, NCOR1, NDUFA2, NDUFS1, NDUFS3, NEFM, NONO, NOP56, NQO1,
NSUN2, NTPCR, NUCLEOLIN, NUDC, NUDT21, NUP155, NUP188, NUP210, NUP214, NUP50, NUP93, PABPC1, PABPC4, PAFAH1B3, PAICS, PARP1, PAXBP1, PCBP1, PCBP2, PCM1, PCMT1, PDCD10, PDCD6, PDCD6IP, PDCD7,
PDHA1, PES1, PFDN2, PFKL, PFKP, PFN1, PGAM5, PHB1, PHB2, PHF5A, PHGDH, PI4KA, PICALM, PIK3R2, PIN1, PLEC, PLRG1, PLS3, PMVK, PNP, POLR2A, PPA1, PPIA, PPID, PPIE,
PPIH, PPP1CA, PPP1CB, PPP1CC, PPP1R8, PPP2R1A, PPT1, PRC1, PRDX1, PRDX2, PRDX6, PRKDC, PRMT1, PRMT5, PRPF19, PRPF3, PRPF31, PRPF6, PRPF8, PRRC2C, PSMA1, PSMA4, PSMA7, PSMB1, PSMB2,
PSMC5, PSMC6, PSMD11, PSMD12, PSMD13, PSMD2, PSMD3, PSMD9, PSME3, PTBP1, PTBP3, PTGES3, PTPN11, PTPN23, PUM1, PYCR1, QARS, QKI, RAB10, RAB1A, RAB23, RAB35, RAB8B, RABAC1, RAC1,
RAC2, RAC3, RACK1, RAE1, RAN, RANBP1, RAP1B, RAP2B, RARS1, RAVER1, RBFOX2, RBM14, RBM3, RBM39, RBM4, RBM42, RBMX, RCBTB1, RCC1, RCC2, RER1, RFC4, RNPC3, RPA1, RPL10,
RPL10A, RPL11, RPL12, RPL13, RPL13A, RPL15, RPL17, RPL18, RPL18A, RPL19, RPL21, RPL22, RPL23, RPL23A, RPL26, RPL3, RPL30, RPL31, RPL32, RPL35, RPL35A, RPL38, RPL4, RPL5, RPL6,
RPL7, RPL7A, RPLP0, RPN1, RPRD1A, RPS10, RPS11, RPS13, RPS14, RPS15A, RPS18, RPS19, RPS19BP1, RPS2, RPS20, RPS21, RPS23, RPS24, RPS26, RPS27, RPS28, RPS3, RPS3A, RPS4X, RPS5,
RPS6, RPS7, RPS9, RPSA, RSL1D1, RSRC1, RUVBL1, RUVBL2, S100A7, S100A8, SAAL1, SACK1D, SAR1B, SARS1, SART1, SART3, SCAP, SCRIB, SDCBP, SDHA, SDHB, SEC16A, SEC24B, SEC24C, SEC31A,
SEPTIN7, SEPTIN9, SERPINE1, SF1, SF3B3, SF3B5, SFPQ, SKA3, SLC25A5, SLC2A1, SLIRP, SMARCA4, SMARCA5, SMARCB1, SMCHD1, SNAP29, SND1, SNRNP200, SNRNP27, SNRNP35, SNRNP40, SNRNP70, SNRPA, SNRPB, SNRPD1,
SNRPD2, SNRPD3, SNRPE, SNRPF, SNRPG, SNU13, SNW1, SNX3, SPTBN1, SRI, SRM, SRP14, SRP19, SRP9, SRPK1, SRPK2, SRRM1, SRRM2, SRSF1, SRSF6, SRSF9, SSBP1, SSRP1, STAT5B, STIP1,
STMN1, STOM, STON2, SYF2, SYK, SYNCRIP, TAF15, TAGLN2, TARDBP, TARS1, TBC1D15, TCERG1, TCP1, TERF2, TF, TFAM, TFCP2, TFIP11, THOC2, THOC5, TIA1, TIAL1, TIMM44, TMED10, TMPO,
TNPO1, TNPO2, TNRC6C, TOMM34, TOP1, TOP2A, TOPBP1, TP53, TPR, TRAP1, TRIM33, TRIP11, TSSC4, TTC27, TTC9C, TTLL12, TUBA1A, TUBA1C, TUBB, TUBB4B, TUBB6, TUBGCP3, TUFM, TXN, TYMS,
U2AF2, UBAP2L, UBC, UBE2M, UBE2NL, UBL5, UBR4, UCK2, UPF1, UPF2, USP39, UTP18, VAMP8, VAPA, VARS1, VASP, VAT1, VCAM1, VCL, VCP, VDAC1, VDAC2, VIM, VPS35, VTA1,
WDR36, WDR41, WDR48, WDR77, WDR83, XAB2, XPO1, XPO5, XRCC5, XRCC6, YARS1, YBX1, YES1, YIPF1, YKT6, YTHDF2, YWHAB, YWHAE, YWHAZ, ZMAT5, ZNF768, ZNHIT2, ZYX

Set: PPIL1
peptidylprolyl isomerase (cyclophilin)-like 1. This gene is a member of the cyclophilin family of peptidylprolyl isomerases (PPIases). The cyclophilins are a highly conserved, ubiquitous family, members of which play an important role in protein folding, immunosuppression by cyclosporin A, and infection of HIV-1 virions. Based on similarity to other PPIases, this protein could accelerate the folding of proteins and might catalyze the cis-trans isomerization of proline imidic peptide bonds in oligopeptides. [provided by RefSeq, Jul 2008] (NCBI Entrez Gene Database, 51645)
Link: http://www.ncbi.nlm.nih.gov/gene/51645
